Set: RICR(WBbt:0003940)
Species: Caenorhabditis elegans
Database: WormEnrichr library Anatomic Associations WormBase 2018
Set type: genes associated with an anatomical structure

Genes (33):
dop-3, rig-6, unc-7, flp-7, ncr-1, unc-9, che-7, top-1, cylc-2, mgl-3, lin-11, wrk-1, ntr-1, nlp-57, ntc-1, madd-4, mod-1, cat-1, nlp-7, tbh-1, crtc-1, tdc-1, hlh-2, dkf-2, cam-1,
inx-19, ser-1, mbr-1, flp-22, ser-6, ser-2, fax-1, rig-1
